Disease: Dystonia, Paroxysmal
Species: Homo sapiens
Database: DisGeNET, curated associations
UMLS: C0393588
Class: Sign or Symptom

Associated genes (18):
- DLAT (dihydrolipoamide S-acetyltransferase): score 0.40; GENOMICS_ENGLAND; 2 papers
- ACTB (actin beta): score 0.30; CTD; 1 papers
- ATP1A3 (ATPase Na+/K+ transporting subunit alpha 3): score 0.30; CTD; 1 papers
- CHRNA4 (cholinergic receptor nicotinic alpha 4 subunit): score 0.30; CTD; 1 papers
- COL6A3 (collagen type VI alpha 3 chain): score 0.30; CTD; 0 papers
- CYP2D6 (cytochrome P450 family 2 subfamily D member 6 (gene/pseudogene)): score 0.30; CTD; 1 papers
- TOR1A (torsin family 1 member A): score 0.30; CTD; 3 papers
- GCH1 (GTP cyclohydrolase 1): score 0.30; CTD; 1 papers
- GNAL (G protein subunit alpha L): score 0.30; CTD; 1 papers
- SCP2 (sterol carrier protein 2): score 0.30; CTD; 1 papers
- TH (tyrosine hydroxylase): score 0.30; CTD; 1 papers
- PRKRA (protein activator of interferon induced protein kinase EIF2AK2): score 0.30; CTD; 0 papers
- KMT2B (lysine methyltransferase 2B): score 0.30; CTD; 1 papers
- CIZ1 (CDKN1A interacting zinc finger protein 1): score 0.30; CTD; 1 papers
- THAP1 (THAP domain containing 1): score 0.30; CTD; 1 papers
- SLC30A10 (solute carrier family 30 member 10): score 0.30; CTD; 1 papers
- ANO3 (anoctamin 3): score 0.30; CTD; 0 papers
- SERAC1 (serine active site containing 1): score 0.30; CTD; 1 papers
